hsa circ 0001859
Homo sapiens, miEAA, NPInter mature

microRNAs (2):
- hsa-miR-211-3p
- hsa-miR-204-3p
